Set: Proteins Involved in Endometrioid Ovarian Carcinoma
Species: Homo sapiens
Database: Enrichr library Elsevier Pathway Collection
Set type: genes taking part in a curated pathway
Resource: http://www.transgene.ru/disease-pathways/

Genes (48):
RPS6KB1, BRCA1, EGF, JUN, SRC, TP53, CASP9, PTEN, CCNE1, HBEGF, ERBB2, MDM2, BAX, LPAR2, GSK3B, EGFR, FGF2, KRAS, APAF1, ESR1, MAP2K4, FBXO5, STAT3, MSLN, ATM,
BCL2L1, MAPK8, CTNNB1, ARID1A, MTOR, PIK3CA, MAPK1, HRAS, NCOA3, BRAF, PPP2R1A, MUC16, MAPK3, AKT1, FGF8, MYC, PELP1, TGFA, LPAR3, RAF1, BCL2, NRG1, FOS
